Organism: Homo sapiens
Source: Harmonizome dataset GeneSigDB Published Gene Signatures
Set type: PubMedID
Association: gene-PubMedID associations by PubMedID of publication reporting gene signature
Measurement: association by data aggregation

Genes (52):
- ABHD2 (abhydrolase domain containing 2, acylglycerol lipase)
- ACTN4 (actinin alpha 4)
- ADGRG1 (adhesion G protein-coupled receptor G1)
- AGT (angiotensinogen)
- AHNAK (AHNAK nucleoprotein)
- ARL4C (ARF like GTPase 4C)
- ATP2B4 (ATPase plasma membrane Ca2+ transporting 4)
- CCL2 (C-C motif chemokine ligand 2)
- CDKN1A (cyclin dependent kinase inhibitor 1A)
- COTL1 (coactosin like F-actin binding protein 1)
- CRYBG1 (crystallin beta-gamma domain containing 1)
- CTSB (cathepsin B)
- CTSH (cathepsin H)
- DCBLD2 (discoidin, CUB and LCCL domain containing 2)
- EMP3 (epithelial membrane protein 3 (MAM blood group))
- EPHB2 (EPH receptor B2)
- FADS3 (fatty acid desaturase 3)
- FBLIM1 (filamin binding LIM protein 1)
- FHL2 (four and a half LIM domains 2)
- FLNB (filamin B)
- FOSL2 (FOS like 2, AP-1 transcription factor subunit)
- GADD45A (growth arrest and DNA damage inducible alpha)
- HKDC1 (hexokinase domain containing 1)
- IFI30 (IFI30 lysosomal thiol reductase)
- IGFBP4 (insulin like growth factor binding protein 4)
- ITGA3 (integrin subunit alpha 3)
- ITGA5 (integrin subunit alpha 5)
- JUN (Jun proto-oncogene, AP-1 transcription factor subunit)
- KRT15 (keratin 15)
- KRT18 (keratin 18)
- LGALS1 (galectin 1)
- LMNA (lamin A/C)
- LOXL2 (lysyl oxidase like 2)
- MAP1B (microtubule associated protein 1B)
- MFGE8 (milk fat globule EGF and factor V/VIII domain containing)
- MMP1 (matrix metallopeptidase 1)
- MT1H (metallothionein 1H)
- PDP1 (pyruvate dehydrogenase phosphatase catalytic subunit 1)
- PERP (p53 apoptosis effector related to PMP22)
- PHLDB1 (pleckstrin homology like domain family B member 1)
- PLXNB2 (plexin B2)
- PSG5 (pregnancy specific beta-1-glycoprotein 5)
- PSG9 (pregnancy specific beta-1-glycoprotein 9)
- PTPN7 (protein tyrosine phosphatase non-receptor type 7)
- S100A2 (S100 calcium binding protein A2)
- SERPINE2 (serpin family E member 2)
- SMARCA2 (SWI/SNF related BAF chromatin remodeling complex subunit ATPase 2)
- SMARCA4 (SWI/SNF related BAF chromatin remodeling complex subunit ATPase 4)
- SPOCD1 (SPOC domain containing 1)
- TEC (tec protein tyrosine kinase)
- THY1 (Thy-1 cell surface antigen)
- TPM1 (tropomyosin 1)

Set: 14673169-TableA1-1
Study: PMID:14673169
Link: http://genesigdb.org/genesigdb/signaturedetail.jsp?signatureId=14673169-TableA1-1
